Disease: Sclerosis
Species: Rattus norvegicus
Database: Rat Genome Database disease ontology annotations
Description: A pathological process consisting of hardening or fibrosis of an anatomical structure, often a vessel or a nerve.
Identifier: DOID:9007896
Synonyms: Scleroses
Parent terms: is a Pathologic Processes
Child terms with annotated genes: Ullrich congenital muscular dystrophy (4); nephrotic syndrome type 5 (2); Diffuse Mesangial Sclerosis (4)
Evidence codes: ISO sequence orthology

Genes annotated directly (2):
- Il1a (interleukin 1 alpha): susceptibility, ISO PMID:12528118
- Il1rn (interleukin 1 receptor antagonist): ISO from CTD PMID:7637259

Further genes annotated to more specific terms (9):
- Col12a1 (collagen type XII alpha 1 chain)
- Plce1 (phospholipase C, epsilon 1)
- Lamb2 (laminin subunit beta 2)
- Col6a1 (collagen type VI alpha 1 chain)
- Ppp2r5d (protein phosphatase 2, regulatory subunit B', delta)
- Col6a3 (collagen type VI alpha 3 chain)
- Wt1 (WT1 transcription factor)
- Umod (uromodulin)
- Col6a2 (collagen type VI alpha 2 chain)
